# REACTOME_MATRIGLYCAN_BIOSYNTHESIS_ON_DAG1

Organism: Homo sapiens
Source: MSigDB 2026.2.Hs, Reactome pathways

Matriglycan biosynthesis on DAG1

Members (12):
- B4GAT1 (beta-1,4-glucuronyltransferase 1)
- CHST10 (carbohydrate sulfotransferase 10)
- CRPPA (CDP-L-ribitol pyrophosphorylase A)
- DAG1 (dystroglycan 1)
- FKRP (fukutin related protein)
- FKTN (fukutin)
- LARGE1 (LARGE xylosyl- and glucuronyltransferase 1)
- LARGE2 (LARGE xylosyl- and glucuronyltransferase 2)
- POMGNT1 (protein O-linked mannose N-acetylglucosaminyltransferase 1 (beta 1,2-))
- RXYLT1 (ribitol xylosyltransferase 1)
- SLC35A1 (solute carrier family 35 member A1)
- SLC35A4 (solute carrier family 35 member A4)

Exact source: R-HSA-9939291
